# cellular response to vitamin A

Organism: Danio rerio
Source: Gene Ontology annotations
Aspect: biological process
Evidence codes: IDA direct assay

Any process that results in a change in state or activity of a cell (in terms of movement, secretion, enzyme production, gene expression, etc.) as a result of a vitamin A stimulus.

Genes annotated directly (1):
- cyp26a1 (cytochrome P450 family 26 subfamily A member 1): acts upstream of or within, IDA PMID:17253779

Identifier: GO:0071299
Parent terms: is a response to vitamin A; is a cellular response to vitamin; is a cellular response to lipid
